Organism: Homo sapiens
Source: DSigDB
Evidence: PubChem bioassay activity

Targets (2):
- GMNN (geminin DNA replication inhibitor): Potency 29.8554 uM
- VDR (vitamin D receptor): Potency 28.1838 uM

Compound: XANTHOPHYLL
